Gene list: BIOCARTA_IL5_PATHWAY
Species: Homo sapiens
Database: MSigDB 2026.2.Hs, BioCarta pathways
Description: IL 5 Signaling Pathway. IL-5 is an inflammatory signaling molecule that primarily stimulates eosinophil proliferation, maturation and activation. Eosinophils are leukocytes involved in inflammatory responses that defend against parasites and cause some aspects of asthma, allergic reactions, and perhaps autoimmune disorders. The action of IL-5 begins with an immune response in tissues, such as activation of macrophages and T cells that secrete IL-1, IL-4 and IL-6. The immune response can lead to IL-5 secretion by T cells, eosinophils and mast cells. Secreted IL-5 stimulates production and maturation of eosinophils in bone marrow that migrate to tissues in response to eotaxin and release factors that damage tissues, causing some of the undesirable consequences of inflammation. The receptor for IL-5 is a heterodimer of an alpha subunit that is required for IL-5 selective binding and a beta subunit that is also part of the IL-3 and GM-CSF receptors. Binding of IL-5 to the IL-5 receptor at the cell surface activates JAK/STAT signaling pathways that regulate transcription, proliferation, and differentiation.

Members (13):
- CCL11 (C-C motif chemokine ligand 11)
- CCR3 (C-C motif chemokine receptor 3)
- CD4 (CD4 molecule)
- HLA-DRA (major histocompatibility complex, class II, DR alpha)
- HLA-DRB1 (major histocompatibility complex, class II, DR beta 1)
- HLA-DRB3 (major histocompatibility complex, class II, DR beta 3)
- HLA-DRB4 (major histocompatibility complex, class II, DR beta 4)
- HLA-DRB5 (major histocompatibility complex, class II, DR beta 5)
- IL1B (interleukin 1 beta)
- IL4 (interleukin 4)
- IL5 (interleukin 5)
- IL5RA (interleukin 5 receptor subunit alpha)
- IL6 (interleukin 6)
